microRNA set: NONHSAG055531
Species: Homo sapiens
Database: miEAA, NPInter mature

microRNAs (4):
hsa-miR-455-3p hsa-miR-200a-5p hsa-miR-218-1-3p hsa-miR-141-3p
